Organism: Homo sapiens
Source: ChEA3 tissue library, endocrine glands
Content: genes co-expressed with the factor in samples of this tissue

Co-expressed genes (300):
LRFN4, ZNF628, UBTD1, ZNF787, TRIM62, HRAS, SF3A2, TBL3, TOR1B, ZNF598, C9orf40, ADAT3, ABHD16B, RAB35, TRIM28, POLD1, PHLDA2, TMEM201, RRP9, SLC35B2, AIDA, ATAD3A, PPP1R18, CAVIN1, S100A3,
UBALD2, DOHH, RPUSD1, CITED4, LRRC59, ALYREF, AFG2B, CTDP1, PHC2, HNRNPAB, TCF3, DAPK3, VARS1, PPP3R1, CARM1, MAD2L2, MFSD12, CPTP, NACC1, MTFR2, PPP2R5D, GPR176, VPS18, RFK, TLCD3A,
FJX1, GPRIN1, GPSM1, CAPN15, LRRC8E, NOC2L, PMAIP1, KCTD5, PHF23, PKM, NELFB, SERPINB8, CCDC85B, S100A16, CLIC4, CERS1, YBX1, FIBCD1, PUSL1, GARS1, URB2, U2AF2, CTU1, EPHA2, HS3ST3A1,
JPT2, SHB, SZRD1, RELB, SMPD2, ARHGAP23, S100A2, H2AX, NCS1, FTSJ1, MSANTD3, TRMT61A, PLAUR, TAX1BP3, FGF2, CSPG5, SLC52A2, NOL6, EIF3B, SF3B4, S100A10, SH3GL1, TOX2, CHUK, DRAP1,
TPD52L2, SEC61A1, KLHL17, SMG5, YKT6, PTBP1, RAVER1, HNF4G, DVL1, KLF16, DCAF15, ZNF8-ERVK3-1, TRIM25, ULBP2, B4GALT2, SIRT6, BATF3, TEAD4, DEPDC7, TMEM51, TFAP2A, PLK2, RUSC1, CDCA4, TICAM1,
LINC02693, UAP1, DDX21, NOP9, TAF4, UBTD2, NSUN2, NLGN2, FGD1, CNIH2, QSOX1, DERL1, SLC1A5, ZMYND19, ZNF784, TNFRSF12A, LASP1, VOPP1, RAI14, POLR3G, FEN1, TSPO, PPAN-P2RY11, PLCB3, CYP2J2,
CDKN2B, KCTD4, NKX3-2, PPP1R14B, ANKRD33B, NKRF, ABHD5, SESN2, SF3A3, PIAS3, KIRREL1, SLC9A6, RACGAP1, PLEKHM2, E2F1, ENTPD7, TPBG, NUP188, KHSRP, UCK2, NSMF, TCF19, TUBB6, CFAP58, FBXL6,
LSM14B, EMD, FBXL19, DESI2, ETF1, EMP3, CDK16, FSCN1, ZC3H3, POLG, SYMPK, CAMSAP1, KTI12, RCN3, FLNA, BCL9L, KLHL25, CSF1, ACTN1, ZNF263, MGLL, TIFA, MEX3B, SLC35F2, FOSL1,
UBQLN4, GAPDH, CLCF1, BICD2, FKBP10, TOR4A, STAC, VASP, MARVELD1, PRPF19, KRT80, UCN2, GLIPR1, GATAD2A, RRAS2, TUBB3, F12, GDI1, TGIF2-RAB5IF, SPINDOC, SPRTN, RCC1, EIF4H, BCAR1, PDXP,
NT5DC2, ZDHHC18, EPHB2, CDKN2A, GGN, NIPA1, CENPB, ZSWIM4, RP11-729L2.2, PRPS1, PPM1G, MED1, TTYH3, PPAN, ANO10, SH2D5, SMTN, SNAPC4, SURF4, YTHDF1, NXT1, B3GNT5, ZNF768, ARSJ, ENO1,
HCN2, FRMD6, OGFR, AK4, SCRIB, RAD23B, AL365181.1, RPS2, CHST7, TRNP1, TXLNG, PVR, IER3, PCNA, SACK1D, SLCO4A1, HGH1, MASTL, ADISSP, MEX3D, IKBIP, MYO1E, STX1A, ASPHD1, TGFB1,
RAD54L, LRRC40, MPP3, MCM2, TMEM183A, ZNF296, MARK4, LPCAT1, IRAK1, MGAT4B, MAK16, DOK5, THOP1, PTBP3, COLGALT1, PSMD3, ZNF281, BUD13, CNN3, PRNP, GLO1, SH2B2, ARL8A, UBE2E1, CHTF18

Transcription factor: ZNF668 (zinc finger protein 668)
